Organism: Homo sapiens
Source: Harmonizome
Sets of proteins targeted by drugs by manual literature curation

3'-Oxo-Adenosine: AHCY
1-Methyl-3-Oxo-1,3-Dihydro-Benzo[C]Isothiazole-5-Sulfonic Acid Amide: CA2
  A benzothiazole that has formula C8H8N2O3S2. (Chemical Entities of Biological Interest Ontology, CHEBI_45540)
Insulin Glulisine: INSR
[4-(4-Hydroxy-3-Iodo-Phenoxy)-3,5-Diiodo-Phenyl]-Acetic Acid: THRB
6-(CYCLOHEXYLAMINO)-9-[2-(4-METHYLPIPERAZIN-1-YL)-ETHYL]-9H-PURINE-2-CARBONITRILE: CTSK
  A 6-aminopurine that has formula C19H28N8. (Chemical Entities of Biological Interest Ontology, CHEBI_43341)
6-CHLORO-N-{(3S)-1-[(1S)-1-METHYL-2-(4-MORPHOLINYL)-2-OXO ETHYL]-2-OXO-3-PYRROLIDINYL}-2-NAPHTHALENESULFONAMIDE: F10
  A pyrrolidin-2-one that has formula C21H24ClN3O5S. (Chemical Entities of Biological Interest Ontology, CHEBI_47441)
Cytidine-3'-Monophosphate: RNASE1
S-Benzyl-Glutathione: GLO1, GSTA1
{(2Z)-4-AMINO-2-[(4-METHOXYPHENYL)IMINO]-2,3-DIHYDRO-1,3-THIAZOL-5-YL}(4-METHOXYPHENYL)METHANONE: CSNK1G3
  A 1,3-thiazole that has formula C18H17N3O3S. (Chemical Entities of Biological Interest Ontology, CHEBI_41225)
1-TERT-BUTYL-3-(2,5-DIMETHYLBENZYL)-1H-PYRAZOLO[3,4-D]PYRIMIDIN-4-AMINE: AR
N~3~-[3-(1H-INDOL-6-YL)BENZYL]PYRIDINE-2,3-DIAMINE: BACE1
D-Serine: GLRA1, GRIN1, SERPINB3, SLC16A10, SLC6A14
  The R-enantiomer of serine. (Chemical Entities of Biological Interest Ontology, CHEBI_16523)
Cholesterol: ABCG2, RORA
4-{[1-METHYL-2,4-DIOXO-6-(3-PHENYLPROP-1-YN-1-YL)-1,4-DIHYDROQUINAZOLIN-3(2H)-YL]METHYL}BENZOIC ACID: MMP13
Iodo-Phenylalanine: DPP4
3-ETHYL-6-{[(4-FLUOROPHENYL)SULFONYL]AMINO}-2-METHYLBENZOIC ACID: METAP2
(2S,3S)-3-AMINO-4-[(3S)-3-FLUOROPYRROLIDIN-1-YL]-N,N-DIMETHYL-4-OXO-2-(TRANS-4-[1,2,4]TRIAZOLO[1,5-A]PYRIDIN-5-YLCYCLOHEXYL)BUTANAMIDE: DPP4
Undecyl-Phosphinic Acid Butyl Ester: LIPF
N-(5,6-DIPHENYLFURO[2,3-D]PYRIMIDIN-4-YL)GLYCINE: CHEK1
5-(2-PHENYLPYRAZOLO[1,5-A]PYRIDIN-3-YL)-1H-PYRAZOLO[3,4-C]PYRIDAZIN-3-AMINE: MAPK1
(1S,3R,4S,5S,7S)-4-{[2-(4-METHOXYPHENOXY)-2-METHYLPROPANOYL]AMINO}ADAMANTANE-1-CARBOXAMIDE: HSD11B1
2-{[4-(4-pyridin-4-yl-1H-pyrazol-3-yl)phenoxy]methyl}quinoline: PDE10A
(1S,6R)-3-{[3-(TRIFLUOROMETHYL)-5,6-DIHYDRO[1,2,4]TRIAZOLO[4,3-A]PYRAZIN-7(8H)-YL]CARBONYL}-6-(2,4,5-TRIFLUOROPHENYL)CYCLOHEX-3-EN-1-AMINE: DPP4
(4e)-4-Aminohex-4-Enoic Acid: ABAT
9-Butyl-8-(3,4,5-Trimethoxybenzyl)-9h-Purin-6-Amine: HSP90AA1, HSP90AB1
METHYL 1-(4-{[(2,4-DIAMINOPTERIDIN-6-YL)METHYL]AMINO}BENZOYL)PIPERIDINE-4-CARBOXYLATE: DHRS4L1
(S)-N-(4-carbamimidoylbenzyl)-1-(3-cyclohexylpropanoyl)pyrrolidine-2-carboxamide: F2, PRSS1
S-(2-Oxo)Pentadecylcoa: NMT2
4-CHLORO-6-(4-PIPERAZIN-1-YL-1H-PYRAZOL-5-YL)BENZENE-1,3-DIOL: HSP90AA1
(1-Methyl-1h-Imidazol-2-Yl)-(3-Methyl-4-{3-[(Pyridin-3-Ylmethyl)-Amino]-Propoxy}-Benzofuran-2-Yl)-Methanone: NMT1

Collection: DrugBank Drug Targets
